Organism: Drosophila melanogaster
Source: Alliance of Genome Resources disease annotations
Evidence codes: IEA electronic annotation

Associated genes (1):
- CG1750 (uncharacterized protein): implicated via orthology, IEA based on MTFMT (Hsa)

Disease: combined oxidative phosphorylation deficiency 15
A combined oxidative phosphorylation deficiency that has material basis in homozygous or compound heterozygous mutation] in the MTFMT gene on chromosome 15q22.31.
Identifier: DOID:0111491
Synonyms: COMBINED OXIDATIVE PHOSPHORYLATION DEFECT TYPE 15; COXPD15
Parent terms: is a autosomal recessive disease; is a combined oxidative phosphorylation deficiency
